# retrograde axonal protein transport

Organism: Macaca mulatta
Source: Gene Ontology annotations
Aspect: biological process
Evidence codes: IEA electronic annotation

The directed movement of proteins along microtubules from the cell periphery toward the cell body in nerve cell axons.

Genes annotated directly (2):
- DLG2 (discs large MAGUK scaffold protein 2): involved in, IEA
- MAP1A (microtubule associated protein 1A): involved in, IEA

Identifier: GO:0099642
Parent terms: is a retrograde axonal transport; is a axo-dendritic protein transport
